Factor: Msl1 (male specific lethal 1)
Organism: Mus musculus
Source: ChIP-Atlas target genes
Method: ChIP-seq peaks within 1 kb of the transcription start site, averaged over public experiments; at most 1,000 genes are listed

Genes ranked by mean peak score (1000):
Bscl2, Dagla, Gpr137, Bad, Slc39a10, Ywhae, Chtop, Hnrnpa2b1, Aldh18a1, Elob, Cbx3, Ddx17, Tra2b, Mcm5, Prkcsh, Odad3, Palb2, Dctn5, Cox19, Eif4g2, Txnip, Fyco1, Epc1, Tmbim4, Psmd3,
Srsf3, Phf8, Gabarap, Dph1, Cirbp, Septin7, Xpo7, Ercc2, Tex2, Snrpb2, Rpl22, Mrps15, Mrpl52, Epc2, Hnrnpd, Zc3h6, Gne, Exoc2, Ppia, Ambra1, Raf1, Klf11, Dicer1, Kdm8, Vps13d,
Pdcd5, Znhit3, Strbp, Brd3os, Ppm1m, Mlst8, Slc25a25, Fem1a, Rbsn, Pomt1, Msl1, Snx18, Banp, Ddx5, Vamp4, Nudt3, Son, Gart, Phf12, Rbm48, Pex1, Ptcd1, Cpsf4, Nudt13, 9430015G10Rik,
Tcea1, Cenpu, Heatr5a, Rsrc1, Yy1, Angel2, Pcf11, Dctn6, Taf3, Lsm5, Rad54l, Klf10, Mettl25, Ccdc59, Zfp207, Atad2, Phb2, Emg1, Vps28, Snrpa1, Eif2b3, Ntrk2, Tollip, Gins3, Sspn,
Tmem242, Gnl3l, Cox20, St3gal2, Fan1, Clk1, Tsnaxip1, Ranbp10, Dync1i2, Chmp4b, Zmynd8, Ppp2ca, Mmadhc, Mcmbp, Tmem80, Deaf1, Rev3l, Taok3, Hmgxb4, Ddx23, Zfp143, Nedd8, Gmpr2, Usp38, Sf3b1,
Trir, Acyp2, Nelfa, Usp5, Skic3, Cstf1, Aurka, Arsk, Syncrip, Hnrnpm, U2surp, Pex16, Med13, Fbxw11, Aars1, Slirp, Nrp, Alkbh1, Arl10, Bex2, Rbm39, Rab1a, Pet117, Kat14, Usf2,
Kansl3, Capn15, Ifrd2, Unk, Mrps25, Zscan22, Tmem167b, Rbm3, Haus1, Atp5f1a, Pex14, Ndufa5, Asb15, Vps72, Dnajc7, Clpb, Ubald2, Mmachc, Ccdc163, Nudcd1, Eny2, Ube2g1, Hfm1, Mrpl21, Ighmbp2,
Ifrd1, Wiz, Srsf2, Sfpq, Fut10, Sfswap, C2cd5, Arrdc4, Hdgf, Ints10, Asmt, Zfp871, Zmat5, Uqcr10, Syt3, Prcc, Mrps23, Nr3c1, Tmem138, Cyb561a3, Zcwpw2, Azi2, Tceal8, Kras, Rpf2,
Wwox, Eps15, Ino80, Yars1, S100pbp, Hnrnpa1, Cbx5, Klhl24, Armcx6, Wdr18, Derl1, Pank4, Atxn2l, Oasl1, Gpbp1l1, Tmem115, Cct8, Gtpbp2, Ddx42, Ccdc47, Rbm12, Cpne1, Rubcn, Rffl, Csnk1a1,
Erdr1x, Sfi1, Hnrnph1, Kbtbd7, Nat10, Ap3d1, Ppp3r1, Cdca3, Fbxo47, Ube2j2, Srgap2, Fam72a, Zfp532, Kctd5, H2bc12, H2ac12, Gfus, Atp5po, Lcorl, Pafah2, Adar, Smarcd2, Ppip5k2, Gin1, Nsf,
Kdm3a, Btrc, Ogfod3, Hexd, Surf6, Lrp12, Zcchc8, Zfp668, Ints9, Hmbox1, Zfp637, Rab29, Rprd2, Phf5a, Invs, Erp44, Aco2, Wipf2, N4bp2l2, Ccnl2, Spc24, Rdm1, H2bc22, H2ac22, Eif1b,
Pemt, Morf4l1, Mrpl44, Smpd3, Rexo2, Akap8, Rpgrip1l, Fto, Sharpin, Mbd2, Maf1, Gspt1, Sec61a1, Max, Bbc3, Desi2, Got2, Tor1aip2, Tor1aip1, Psma1, Krr1, Gsk3a, Josd2, Pierce2, Ccpg1,
Stard7, Ttc13, Rasal2, Arv1, Ogt, Srrm2, Dhx40, Knl1, Mnt, Hexim2, Yipf2, Timm29, Calcoco1, Sin3a, Casc3, Nbr1, Brca1, Mxi1, Rbm5, Tmem101, Eef1a1, Ddit4, Hmgb1, Sorbs2, Stat3,
Tomm20, Dync1h1, Sp4, Pnrc2, Polk, H3c6, Cert1, Casz1, Cfap20, Gtf3c6, Dscc1, Rexo4, Mtmr3, 4833439L19Rik, Zfp869, Wsb1, Nr1h2, Actg1, Hcfc1, Raly, Map3k3, Kat7, Hnrnpf, Arid4a, Rpsa,
Mtf1, Rab6a, Ehmt1, Snrpa, BC024978, Ilrun, Pcnx3, Map3k11, Gpatch8, Rpl13, Arl8a, H3c7, Dcp1a, Tcp11l2, Trp53rkb, Zfyve1, Slc66a3, Hectd3, Hsph1, Afg3l2, Srp19, Mapk9, Ankrd31, Srsf6, Sertad2,
Dnajb12, Taco1, Siva1, Odf2, Gabarapl2, Tbc1d14, Sik1, M6pr, Rpp30, Llph, Kdm1a, Usp22, Ttbk2, Tmem223, Stk25, Pcyox1, Eif4a1, Slc9d1, Rfc5, Kdm5b, Dcun1d2, Ap2a1, Mettl2, Actb, Sphk2,
Rpl18, Phf10, Serp1, Rbm25, Pfn1, Nf2, Il17rd, Eif2a, Ddx20, Dennd6b, Rtn3, H2bc6, Ppp6r3, Dync1li1, Crkl, Wwp1, Tnrc6a, Hsp90ab1, Ublcp1, Rsf1, Ndufs7, Entpd6, Aamdc, Xbp1, Pprc1,
Etv5, Bmf, Prpf8, Npepps, Mlec, Cct2, Ccdc174, Brwd1, Tmtc3, Relb, Dner, Cep290, Trappc2b, Fam98c, Sp3, Mzt1, Mtmr14, Kdm7a, H3f3b, Bora, Mfap3l, Tomm40, Osbpl8, Dynll2, Zfp646,
Txnrd3, Lrrc47, Golga5, Wnk1, Eif5a, Dgke, Bnip2, Uhmk1, Stag2, Ccni, Atg4d, Add3, 2010109A12Rik, Mrm1, Vamp2, Sbno1, Gm2237, Gemin4, Dbil5, Ube2o, Wdr33, Psmd11, Pmm1, Naa38, Cyb5d1,
Appbp2, Ttc39b, Timm21, Fbxo15, Zfp609, Tmem11, Med9, Wasf1, Utp14b, Triobp, Rpl10a, Phb1, Large1, Lamtor3, Cdc40, Acsl3, Zmym5, Rpl38, Ormdl3, Immt, Rps20, Htra2, Mrpl38, Cep68, Tmem245,
Rps9, Foxk1, Atad3a, Arf3, Zmynd19, Snu13, Scamp1, Rpl8, Pxn, Pus10, Nr2f6, Nars2, Micos10, Ube2s, Rps2, Nr1d1, Htra1, Cbfb, H2ac10, Cdca4, Brap, Adgrl1, Acad10, Rps8, Ing2,
Hap1, Slc35b2, Rbm34, Prodh, Nfat5, Iqgap1, Hacd3, Esyt1, Relch, Pign, Cnn3, Ankrd10, Rragc, Pomt2, Pkp4, Gstz1, Fam117a, Ccdc148, Srrm1, Ndel1, Fkbp5, Dcaf7, Cpne3, Cluh, Zfp367,
Sugp2, Gins2, Fbxw2, Cd164, Armc6, Acap2, 2310033P09Rik, Zfp655, Uba5, Nasp, Napa, Kmt5b, E2f3, Cltc, Acad11, Tfeb, Pa2g4, Ndufb3, Fndc3b, Hycc2, Eif1ad, Dusp23, Btbd8, Bod1, Banf1,
Slc39a13, H1f10, Gphr, Gnl2, Frmd5, Ccdc167, Zfp11, Smg8, Sdhaf3, Rasl11b, Lasp1, Slx9, Ccng2, Acsl1, Sqstm1, Scyl2, Mrpl24, H2bc4, H2ac6, Gbp2, Eif5, Efr3a, Edf1, Dhps, Ctnnal1,
Cep128, Sbf1, Rgl1, Map7d1, Lmnb2, Tamalin, Arpc5, Arl8b, Trim37, Stx4a, Rrs1, Hsp90aa1, Ctnnbl1, Cry1, Arid1a, Zfp354c, Susd6, Rad54l2, Cyc1, Smim30, Rif1, Rab33b, Klhdc10, Itga5, G3bp2,
Fdxacb1, D030056L22Rik, Cfap68, Xpr1, Smtnl2, Mtfr1l, Galk2, Cops2, Zc3h7a, Wdtc1, Ubxn1, Tex261, Syngr2, Slc2a3, Atosa, Ddx46, Cbln1, Zfyve19, Tinf2, Rabac1, Plekha7, Oaz1, Mrpl20, Ier2, Hinfp,
Fam76a, Ezhip, Evi5l, Dnajc17, Csrnp1, Cdc42se2, Arf2, Zfp830, Rpl9, Rangap1, Kdg4, Lias, Hnrnpa3, Frg1, Fam13b, Cct6b, Tmppe, H1f3, Gprin2, Gpank1, Emsy, Csnk2b, Ackr4, Nsfl1c, Atf4,
Tfcp2, Tbc1d9, Sirt7, Serpinb6a, Ripk1, Rev1, Rbm15, Mcph1, Idh1, Gigyf2, Fxr2, Bcar1, Actn4, Thoc3, Slc1a4, Prdm15, Naglu, Igdcc4, H2bc8, H2ac8, Fbxo33, Exosc4, Crk, Arpc2, Vrk1,
Tcf3, Msh6, Lmbr1l, Ptprf, Kif5c, Kdm5c, Golph3, Eif4a3, Cdc25a, Map3k2, Hp1bp3, Grb2, Dctn2, Cep95, Zfp638, Tmem184b, Tcte3, Srsf1, Slc7a1, Rwdd1, Rhot1, Nufip2, Mtg1, Madd, Lnpk,
H2ax, Dynlt2a2, Ermardl1, Dynlt2a3, Zbtb6, Vcpip1, Usp43, Ube2l3, Rps12, Rpl19, Prr36, Klf5, Fbxl20, Ermp1, Tpp2, Rcan1, Mfsd11, Eif4ebp2, Eif3h, Celf1, Acot2, Zpbp, Nudt4, Larp1, Imp3,
Eif4ebp1, Ccdc91, Cacul1, Zfp408, Zbtb11, Rsrp1, Rptor, Rpl31, Kpna6, Homez, H3c8, Fbrs, Chka, Caprin1, Bsdc1, Uqcrq, Supt6, Sh3glb2, Sdf2, Pawr, P4hb, Mxra7, Gpat4, Enox1, Rps17,
Rfng, Rchy1, Pgp, Insig1, Gps1, Galnt2, Dnaja1, Acer2, Sin3b, Psmb2, Pcif1, Npm3, Iftap, Elavl1, Eif3f, Dnajc3, Crebrf, Cd81, Asb1, Ubfd1, Tiparp, Rheb, Phf13, Hbs1l, Gm9222,
Ears2, Cnot8, Cdt1, Zc3h10, Tada3, Srrt, Snx3, Smarcc2, Slc25a3, Rpl41, Rnf139, Map1lc3b, Hnrnpc, Hmces, Epn1, Dhx9, Dcp1b, Cox5a, Atox1, Arpc4, Zdhhc5, Spry1, Rpl27a, Pdik1l, Lrrc58,
Jpt1, H3c10, Gtf2i, Epn2, Eif4h, Ddhd2, Tti2, Top3b, Rspry1, Psme3ip1, Pde4a, Nedd4l, Lama1, Hmg20b, Ctsl, Clk4, BC049762, Tsen54, Riok3, Psmd1, Jade2, H2bc24, H2bc23, H2ac24, H2ac23,
Fpgs, Elp5, Ctdp1, Ctdnep1, Yod1, Slc4a11, Pafah1b1, Lactb, Fbxo3, Cdh1, 4931422A03Rik, Slc3a2, Pspc1, Prkcz, Mapk14, Klhl21, H3c3, Atxn7l3, Sun1, Smoc1, Reep5, Phyhipl, Osbpl2, Nmt2, Kpna2,
Eif3a, Deptor, Ddhd1, Creb3l2, Taf5, Rflnb, Pygo2, Ppp4r3b, Atxn1l, Arhgap26, Zbtb37, Virma, Sec24a, Rps6, Pdxdc1, Mpv17l, Mcl1, Lrch3, Klf2, Hspg2, Dnajc30, Bud23, Asap2, Ythdf1, Ube4b,
Tssk6, Tex14, Spata33, Snx2, Rtkn2, Rpl26, Nrde2, Ndufa13, Mrpl17, Lrrc59, Golga7, Ftl1, Chmp1a, Raph1, Prc1, Ppp1r15b, Nus1, Gm3636, Exoc6b, Clpx, Ankhd1, Akap8l, Sub1, Mob1b, Fbxo42,
Dhx15, Nopchap1, Celsr1, Alkbh3, Spast, Serpini1, Pdcd10, Nagpa, Hectd4, H2-T7, Foxk2, Cdc42bpb, Ccdc57, Uqcrfs1, Srsf5, Rnf10, Ninj1, Nfatc2ip, Hspa4, Gm51425, Elmod2, Cs, Rbm19, Prpsap1, Myo10,
Ilf3, Gm51573, Dvl3, Chmp7, B3gnt7, Brd10, Rps19, Polr2e, Lrig1, Hnrnpk, Gm5165, Dlgap4, Brpf1, Zcchc3, Rbpj, Rabl6, Ndufs3, Kbtbd4, Haspin, Gna13, Eif4b, Dym, Dop1b, 6820408C15Rik, Tjp3,
Psma3, Pnn, Nutf2, Nme1, Mrps35, H3c13, H2bc18, Gtf3c4, Eif3g, Ddx31, Cdkn2aip, B3glct, Atp5f1b, Arf1, Ap2s1, Uchl3, Psmf1, Matr3, Aldoa, Ubac2, Timm22, Arih2, Tuba1c, Sik2, Rnf216
